Organism: Xenopus tropicalis
Source: Alliance of Genome Resources disease annotations
Evidence codes: IEA electronic annotation

Associated genes (1):
- ocrl (oculocerebrorenal syndrome of Lowe): implicated via orthology, IEA based on OCRL (Hsa)

Disease: Dent disease 2
A Dent disease that is characterized by low molecular weight proteinuria and other features of Fanconi syndrome but typically do not include proximal renal tubular acidosis and that has material basis in mutation in the OCRL gene on chromosome Xq26.
Identifier: DOID:0081454
Synonyms: DENT2; dent disease type 2
Parent terms: is a Dent disease
